Organism: Canis lupus familiaris
Source: Gene Ontology annotations
Aspect: biological process
Evidence codes: IBA biological aspect of ancestor; IEA electronic annotation

Genes annotated directly (4):
- A0A8I3PSC0: involved in, IEA; IBA
- POLA1 (DNA polymerase alpha 1, catalytic subunit): involved in, IBA
- POLD4 (DNA polymerase delta 4, accessory subunit): involved in, IEA; IBA
- WRNIP1 (WRN helicase interacting protein 1): involved in, IBA; IEA

Genes annotated directly: involved in, IEA (5):
HROB, WRN, CDKN2D, POLH, POLE

Further genes annotated to more specific terms (3):
SYCP1, SPATA22, POLD3

GO term: DNA synthesis involved in DNA repair
Synthesis of DNA that proceeds from the broken 3' single-strand DNA end and uses the homologous intact duplex as the template.
Identifier: GO:0000731
Parent terms: is a DNA biosynthetic process; part of DNA repair
Child terms with annotated genes: meiotic DNA repair synthesis (2); DNA synthesis involved in UV-damage excision repair (1)
